Gene set: Pkinase
Species: Homo sapiens
Database: Enrichr library Pfam Domains 2019
Set type: genes whose proteins contain a domain or belong to a family
Resource: https://pfam.xfam.org/

Genes (347):
AAK1, ACVR1B, ACVR2A, ACVR2B, AKT1, AKT2, AKT3, AMHR2, AURKA, AURKB, AURKC, BMP2K, BMPR2, BRSK1, BRSK2, BUB1, CAMK1, CAMK1D, CAMK1G, CAMK2A, CAMK2B, CAMK2D, CAMK2G, CAMK4, CAMKK1,
CAMKK2, CAMKV, CASK, CDC42BPA, CDC42BPB, CDC42BPG, CDC7, CDK1, CDK10, CDK11A, CDK11B, CDK12, CDK13, CDK14, CDK15, CDK16, CDK17, CDK18, CDK19, CDK2, CDK20, CDK3, CDK4, CDK5, CDK6,
CDK7, CDK8, CDK9, CDKL1, CDKL2, CDKL3, CDKL4, CDKL5, CHEK1, CHEK2, CHUK, CILK1, CIT, CLK1, CLK2, CLK3, CLK4, CSNK1A1, CSNK1A1L, CSNK1D, CSNK1E, CSNK1G1, CSNK1G2, CSNK1G3, CSNK2A1,
CSNK2A2, CSNK2A3, DAPK1, DAPK2, DAPK3, DCLK1, DCLK2, DCLK3, DMPK, DYRK1A, DYRK1B, DYRK2, DYRK3, DYRK4, EIF2AK1, EIF2AK2, EIF2AK3, EIF2AK4, ERN1, ERN2, GAK, GRK1, GRK2, GRK3, GRK4,
GRK5, GRK6, GRK7, GSK3A, GSK3B, HIPK1, HIPK2, HIPK3, HIPK4, HUNK, IKBKB, IKBKE, IRAK1, IRAK2, IRAK3, KALRN, LATS1, LATS2, LRRK1, LRRK2, MAK, MAP2K1, MAP2K2, MAP2K3, MAP2K4,
MAP2K5, MAP2K6, MAP2K7, MAP3K1, MAP3K14, MAP3K15, MAP3K19, MAP3K2, MAP3K3, MAP3K4, MAP3K5, MAP3K6, MAP3K8, MAP3K9, MAP4K1, MAP4K2, MAP4K3, MAP4K4, MAP4K5, MAPK1, MAPK10, MAPK11, MAPK12, MAPK13, MAPK14,
MAPK15, MAPK3, MAPK4, MAPK6, MAPK7, MAPK8, MAPK9, MAPKAPK2, MAPKAPK3, MAPKAPK5, MARK1, MARK2, MARK3, MARK4, MAST1, MAST2, MAST3, MAST4, MASTL, MELK, MINK1, MKNK1, MKNK2, MOK, MOS,
MYLK, MYLK2, MYLK3, MYLK4, MYO3A, MYO3B, NEK1, NEK10, NEK11, NEK2, NEK3, NEK4, NEK5, NEK6, NEK7, NEK8, NEK9, NIM1K, NLK, NRBP2, NRK, NUAK1, NUAK2, OBSCN, OXSR1,
PAK1, PAK2, PAK3, PAK4, PAK5, PAK6, PASK, PBK, PDIK1L, PDPK1, PDPK2P, PEAK1, PHKG1, PHKG2, PIK3R4, PIM1, PIM2, PIM3, PINK1, PKMYT1, PKN1, PKN2, PKN3, PLK1, PLK2,
PLK3, PLK4, PNCK, PRAG1, PRKAA1, PRKAA2, PRKACA, PRKACB, PRKACG, PRKCA, PRKCB, PRKCD, PRKCE, PRKCG, PRKCH, PRKCI, PRKCQ, PRKCZ, PRKD1, PRKD2, PRKD3, PRKG1, PRKG2, PRKX, PRKY,
PRP4K, PSKH1, PSKH2, RIPK3, RIPK4, RNASEL, ROCK1, ROCK2, RPS6KA1, RPS6KA2, RPS6KA3, RPS6KA4, RPS6KA5, RPS6KA6, RPS6KB1, RPS6KB2, RPS6KC1, RPS6KL1, RSKR, SBK1, SBK2, SBK3, SCYL1, SCYL2, SGK1,
SGK2, SGK3, SIK1, SIK1B, SIK2, SIK3, SLK, SNRK, SPEG, SRPK1, SRPK2, SRPK3, STK10, STK11, STK16, STK17A, STK17B, STK24, STK25, STK26, STK3, STK31, STK32A, STK32B, STK32C,
STK33, STK35, STK36, STK38, STK38L, STK39, STK4, STK40, STKLD1, STRADA, STRADB, TAOK1, TAOK2, TAOK3, TBCK, TBK1, TGFBR1, TLK1, TLK2, TNIK, TRIB1, TRIB2, TRIB3, TRIO, TSSK1B,
TSSK2, TSSK3, TSSK4, TSSK6, TTBK1, TTBK2, TTK, TTN, UHMK1, ULK1, ULK2, ULK3, ULK4, VRK1, VRK2, VRK3, WEE1, WEE2, WNK1, WNK2, WNK3, WNK4
